Organism: Rattus norvegicus
Source: Gene Ontology annotations
Aspect: biological process
Evidence codes: IBA biological aspect of ancestor; IEA electronic annotation; ISO sequence orthology; ISS sequence or structural similarity

Genes annotated directly (5):
- Hnrnpu (heterogeneous nuclear ribonucleoprotein U): involved in, ISS; ISO
- Tpr (translocated promoter region, nuclear basket protein): involved in, ISS; IBA; ISO
- Hspa1b (heat shock protein family A (Hsp70) member 1B): involved in, ISS; ISO
- Hspa1a (heat shock protein family A (Hsp70) member 1A): involved in, ISS; ISO
- Nat9 (N-acetyltransferase 9): involved in, IBA

Genes annotated directly: involved in, ISO (12):
Ccsap, Plk1, Chmp4b, Chmp1b, Vps4b, Drg1, Ripor2, Chmp4c, Ube2m, Chmp3, Chmp2a, Chmp2b

Genes annotated directly: involved in, IEA; ISO (6):
- Cep97 (centrosomal protein 97)
- Chmp1a (charged multivesicular body protein 1A)
- Chmp5 (charged multivesicular body protein 5)
- Chmp6 (charged multivesicular body protein 6)
- Chmp7 (charged multivesicular body protein 7)
- Eml3 (EMAP like 3)

Shown not to apply (2):
- Pdcd6ip (programmed cell death 6 interacting protein): involved in, ISO
- Chmp3 : involved in, ISO

GO term: regulation of mitotic spindle assembly
Any process that modulates the frequency, rate or extent of mitotic spindle assembly.
Identifier: GO:1901673
Synonyms: regulation of spindle assembly involved in mitosis
Parent terms: is a regulation of mitotic spindle organization; is a regulation of spindle assembly
Regulates: regulates mitotic spindle assembly
